Compound: SJ000189154
Species: Homo sapiens
Database: DGIdb

Targets (4):
- FASN (fatty acid synthase): DTC
- GLP1R (glucagon like peptide 1 receptor): DTC
- HTR1E (5-hydroxytryptamine receptor 1E): DTC
- S1PR3 (sphingosine-1-phosphate receptor 3): DTC
